GO term: platelet dense tubular network
Species: Bos taurus
Database: Gene Ontology annotations
Description: A network of membrane-bounded compartments found in blood platelets, where they regulate platelet activation by sequestering or releasing calcium. The dense tubular network exists as thin elongated membranes in resting platelets, and undergoes a major ultrastructural change, to a rounded vesicular form, upon addition of thrombin.
Identifier: GO:0031094
Parent terms: is a intracellular membrane-bounded organelle
Child terms with annotated genes: platelet dense tubular network membrane (2)
Aspect: cellular component
Evidence codes: IEA electronic annotation; ISS sequence or structural similarity

Genes annotated directly (3):
- A0AAA9S9T4: located in, IEA
- F2R (coagulation factor II thrombin receptor): located in, ISS; IEA
- SERPINA5 (serpin family A member 5): located in, ISS

Further genes annotated to more specific terms (2):
- EHD1 (EH domain containing 1)
- DMTN (dematin actin binding protein)
